Neuropilin-1 (NRP1)
Therapeutic Target Database, successful target

Gene: NRP1
Synonyms: Vascular endothelial cell growth factor 165 receptor; VEGF165R; Platelet-derived endothelial cell growth factor receptor; NRP; Membrane-bound; CD304
Class: Neuropilin and tolloid-like
Function: It mediates the chemorepulsant activity of semaphorins. It binds to semaphorin 3A, The PLGF-2 isoform of PGF, The VEGF165 isoform of VEGFA and VEGFB. Coexpression with KDR results in increased VEGF165 binding to KDR as well as increased chemotaxis. Regulate VEGF-induced angiogenesis. Binding to VEGFA initiates a signaling pathway needed for motor neuron axon guidance and cell body migration, including for the caudal migration of facial motor neurons from rhombomere 4 to rhombomere 6 during embryonic development. The membrane-bound isoform 1 is a receptor involved in the development of the cardiovascular system, in angiogenesis, in the formation of certain neuronal circuits and in organogenesis outside the nervous system.

Drugs by highest clinical status
Approved: Pegaptanib
Phase 1: RG7347 (modulator); ASP1948
Investigative: H-KPPR-OH (inhibitor)
